# central nervous system maturation

Organism: Sus scrofa
Source: Gene Ontology annotations
Aspect: biological process
Evidence codes: IEA electronic annotation

A developmental process, independent of morphogenetic (shape) change, that is required for the central nervous system to attain its fully functional state. The central nervous system is the core nervous system that serves an integrating and coordinating function. In vertebrates it consists of the brain and spinal cord. In those invertebrates with a central nervous system it typically consists of a brain, cerebral ganglia and a nerve cord.

Genes annotated directly (2):
- ATP6AP2 (ATPase H+ transporting accessory protein 2): involved in, IEA
- CX3CR1 (C-X3-C motif chemokine receptor 1): involved in, IEA

Further genes annotated to more specific terms (1):
CEND1

Identifier: GO:0021626
Parent terms: is a anatomical structure maturation; part of central nervous system development
Child terms with annotated genes: hindbrain maturation (1)
